glycerol metabolic process
Homo sapiens, miEAA, miRPathDB GO Biological process mature

microRNAs (1):
hsa-miR-6740-5p
